Organism: Homo sapiens
Source: Harmonizome dataset Kinase Library Serine Threonine Kinome Atlas
Set type: kinase
Association: substrate-kinase associations from high-thorughput phosphoproteomics data
Measurement: protein phosphorylation by PSPA

Genes (100):
- RASIP1 (Ras interacting protein 1)
- ARHGEF17 (Rho guanine nucleotide exchange factor 17)
- YLPM1 (YLP motif containing 1)
- ARHGAP32 (Rho GTPase activating protein 32)
- CACNA1C (calcium voltage-gated channel subunit alpha1 C)
- RCSD1 (RCSD domain containing 1)
- NCOR1 (nuclear receptor corepressor 1)
- THRAP3 (thyroid hormone receptor associated protein 3)
- CASP9 (caspase 9)
- CCDC88A (coiled-coil and HOOK domain protein 88A)
- SACK1B (scaffolding CK1 anchoring protein B)
- SENP2 (SUMO specific peptidase 2)
- ATF1 (activating transcription factor 1)
- USP13 (ubiquitin specific peptidase 13)
- DCLRE1C (DNA cross-link repair 1C)
- PRDM2 (PR/SET domain 2)
- BCR (BCR activator of RhoGEF and GTPase)
- CEP57 (centrosomal protein 57)
- SLC39A10 (solute carrier family 39 member 10)
- SKIC2 (SKI2 subunit of superkiller complex)
- ERC1 (ELKS/RAB6-interacting/CAST family member 1)
- LARP1 (La ribonucleoprotein 1, translational regulator)
- PLK1 (polo like kinase 1)
- ISCU (iron-sulfur cluster assembly enzyme)
- ARHGEF7 (Rho guanine nucleotide exchange factor 7)
- FGD6 (FYVE, RhoGEF and PH domain containing 6)
- DLC1 (DLC1 Rho GTPase activating protein)
- SASH3 (SAM and SH3 domain containing 3)
- TEX2 (testis expressed 2)
- PELI1 (pellino E3 ubiquitin protein ligase 1)
- ZNF609 (zinc finger protein 609)
- USP40 (ubiquitin specific peptidase 40)
- DUSP9 (dual specificity phosphatase 9)
- DUSP7 (dual specificity phosphatase 7)
- PTPDC1 (protein tyrosine phosphatase domain containing 1)
- PANK2 (pantothenate kinase 2)
- CFTR (CF transmembrane conductance regulator)
- HNRNPA2B1 (heterogeneous nuclear ribonucleoprotein A2/B1)
- NAV1 (neuron navigator 1)
- PLEC (plectin)
- GCLM (glutamate-cysteine ligase modifier subunit)
- PIGB (phosphatidylinositol glycan anchor biosynthesis class B)
- TMEM9B (TMEM9 domain family member B)
- BCL9L (BCL9 like)
- ERBIN (erbb2 interacting protein)
- CLIP1 (CAP-Gly domain containing linker protein 1)
- ARHGAP6 (Rho GTPase activating protein 6)
- RABEP1 (rabaptin, RAB GTPase binding effector protein 1)
- PLEKHA6 (pleckstrin homology domain containing A6)
- TUBGCP2 (tubulin gamma complex component 2)
- SAMSN1 (SAM domain, SH3 domain and nuclear localization signals 1)
- AJM1 (apical junction component 1 homolog)
- BRWD1 (bromodomain and WD repeat domain containing 1)
- RIMS1 (regulating synaptic membrane exocytosis 1)
- RIMS2 (regulating synaptic membrane exocytosis 2)
- JAKMIP1 (janus kinase and microtubule interacting protein 1)
- TBC1D14 (TBC1 domain family member 14)
- MAPKBP1 (mitogen-activated protein kinase binding protein 1)
- LAYN (layilin)
- DAPK1 (death associated protein kinase 1)
- SYN1 (synapsin I)
- LYL1 (LYL1 basic helix-loop-helix family member)
- FADD (Fas associated via death domain)
- CERK (ceramide kinase)
- SIPA1L2 (signal induced proliferation associated 1 like 2)
- MARK3 (microtubule affinity regulating kinase 3)
- NCOA6 (nuclear receptor coactivator 6)
- HNRNPA0 (heterogeneous nuclear ribonucleoprotein A0)
- XIRP1 (xin actin binding repeat containing 1)
- FAM91A1 (family with sequence similarity 91 member A1)
- HERC4 (HECT and RLD domain containing E3 ubiquitin protein ligase 4)
- NOAZFP (nucleolar atypical zinc finger)
- TP53I11 (tumor protein p53 inducible protein 11)
- KIAA1217 (KIAA1217)
- GABRB1 (gamma-aminobutyric acid type A receptor subunit beta1)
- GABRB3 (gamma-aminobutyric acid type A receptor subunit beta3)
- GPR174 (G protein-coupled receptor 174)
- KIF11 (kinesin family member 11)
- NLRP3 (NLR family pyrin domain containing 3)
- PXK (PX domain containing serine/threonine kinase like)
- PLS3 (plastin 3)
- CLASP1 (cytoplasmic linker associated protein 1)
- MAST2 (microtubule associated serine/threonine kinase 2)
- MAST4 (microtubule associated serine/threonine kinase family member 4)
- TLN1 (talin 1)
- NET1 (neuroepithelial cell transforming 1)
- CDC26 (cell division cycle 26)
- RALY (RALY heterogeneous nuclear ribonucleoprotein)
- PSMA1 (proteasome 20S subunit alpha 1)
- SPG11 (SPG11 vesicle trafficking associated, spatacsin)
- CAVIN2 (caveolae associated protein 2)
- CCDC88B (coiled-coil and HOOK domain protein 88B)
- MTCL2 (microtubule crosslinking factor 2)
- DMTN (dematin actin binding protein)
- SPECC1 (sperm antigen with calponin homology and coiled-coil domains 1)
- JPH2 (junctophilin 2)
- VPS9D1 (VPS9 domain containing 1)
- PPFIBP1 (PPFIB scaffold protein 1)
- NCAPH (non-SMC condensin I complex subunit H)
- SENP7 (SUMO specific peptidase 7)

Set: TSSK2
testis-specific serine kinase 2. TSSK2 belongs to a family of serine/threonine kinases highly expressed in testis (Hao et al., 2004 [PubMed 15044604]).[supplied by OMIM, Mar 2008] (NCBI Entrez Gene Database, 23617)
